T-cell non-Hodgkin lymphoma
Xenopus laevis, Alliance of Genome Resources disease annotations

A non-Hodgkin lymphoma of T-cell lineage.

Identifier: DOID:0081312
Synonyms: T-Cell Lymphoma; T-Cell Lymphomas
Parent terms: is a non-Hodgkin lymphoma
Child terms with annotated genes: mature T-cell and NK-cell lymphoma (20); anaplastic large cell lymphoma (4); peripheral T-cell lymphoma (14); nasal type extranodal NK/T-cell lymphoma (6); T-cell acute lymphoblastic leukemia (30); acute biphenotypic leukemia (2)
Evidence codes: IEA electronic annotation

Associated genes (12):
- jak3.L (Janus kinase 3 (a protein tyrosine kinase, leukocyte) L homeolog): implicated via orthology, IEA based on JAK3 (Hsa)
- fgfr1.L (fibroblast growth factor receptor 1 L homeolog): implicated via orthology, IEA based on FGFR1 (Hsa)
- tmem260.L (transmembrane protein 260 L homeolog): implicated via orthology, IEA based on TMEM260 (Hsa)
- cdkn1a.L (cyclin-dependent kinase inhibitor 1A L homeolog): marker via orthology, IEA based on CDKN1A (Hsa)
- setd2.S (SET domain containing 2 S homeolog): implicated via orthology, IEA based on SETD2 (Hsa)
- cdkn1a.S (cyclin-dependent kinase inhibitor 1A S homeolog): marker via orthology, IEA based on CDKN1A (Hsa)
- setd2.L (SET domain containing 2 L homeolog): implicated via orthology, IEA based on SETD2 (Hsa)
- fgfr1.S (fibroblast growth factor receptor 1 S homeolog): implicated via orthology, IEA based on FGFR1 (Hsa)
- ier3.L (immediate early response 3 L homeolog): implicated via orthology, IEA based on IER3 (Hsa)
- ier3.S (immediate early response 3 S homeolog): implicated via orthology, IEA based on IER3 (Hsa)
- tp53.S (tumor protein p53 S homeolog): marker via orthology, IEA based on TP53 (Hsa)
- tp53.L (tumor protein p53 L homeolog): marker via orthology, IEA based on TP53 (Hsa)

Further genes annotated to more specific terms (52):
akr1c3.L, ccl20.L, ccl20.S, cdkn2b.L, cdkn2b.S, clu.L, cxcr4.L, cxcr4.S, dnmt3a.L, dnmt3a.S, dot1l.L, dot1l.S, fas.S, foxp3.L, foxp3.S, gpx3.L, gpx3.S, hif1a.L, hif1a.S, il10.L, il10.S, il18.L, il18.S, il6.L, il6.S,
irf4.L, irf4.S, jak1.L, jak1.S, junb.L, junb.S, lyl1.L, lyl1.S, myb.L, myb.S, notch1.L, notch1.S, pdgfra.L, pdgfra.S, prdm1.L, prdm1.S, rpl11.L, rpl11.S, rpl5.L, rpl5.S, sod2.L, sod2.S, stat3.L, stat4.L, tal2.S,
tlx1.L, tlx1.S
